Organism: Homo sapiens
Source: Harmonizome dataset HPO Gene-Disease Associations
Set type: phenotype
Association: gene-phenotype associations by mapping disease genes to disease phenotypes
Measurement: association by data aggregation

Genes (15):
RAPSN, CHRNE, ZNF592, VLDLR, KRT3, ILDR1, KRT12, RYR1, HOXB1, CHRNB1, MUSK, SELENON, TRPV4, ATP2B3, COL4A3

Set: nonprogressive disorder
Link: http://compbio.charite.de/hpoweb/showterm?id=HP:0003680
